microRNA set: CSNK1A1
Species: Homo sapiens
Database: miEAA, miRTarBase mature

microRNAs (72):
hsa-miR-106a-5p, hsa-miR-106b-5p, hsa-miR-1236-3p, hsa-miR-1244, hsa-miR-1297, hsa-miR-136-5p, hsa-miR-153-3p, hsa-miR-155-5p, hsa-miR-17-5p, hsa-miR-181a-5p, hsa-miR-181b-5p, hsa-miR-181c-5p, hsa-miR-181d-5p, hsa-miR-186-5p, hsa-miR-199a-3p, hsa-miR-199b-3p, hsa-miR-205-3p, hsa-miR-20a-5p, hsa-miR-20b-5p, hsa-miR-21-5p, hsa-miR-26a-5p, hsa-miR-26b-5p, hsa-miR-302a-3p, hsa-miR-302b-3p, hsa-miR-302c-3p,
hsa-miR-302d-3p, hsa-miR-302e, hsa-miR-3121-5p, hsa-miR-3129-5p, hsa-miR-3160-5p, hsa-miR-3187-3p, hsa-miR-324-3p, hsa-miR-372-3p, hsa-miR-373-3p, hsa-miR-376a-5p, hsa-miR-3942-3p, hsa-miR-421, hsa-miR-4262, hsa-miR-4272, hsa-miR-4465, hsa-miR-4529-5p, hsa-miR-4671-3p, hsa-miR-4709-5p, hsa-miR-4753-3p, hsa-miR-4760-5p, hsa-miR-4768-5p, hsa-miR-505-3p, hsa-miR-519a-3p, hsa-miR-519b-3p, hsa-miR-519c-3p,
hsa-miR-519d-3p, hsa-miR-520a-3p, hsa-miR-520b-3p, hsa-miR-520c-3p, hsa-miR-520d-3p, hsa-miR-520e-3p, hsa-miR-526b-3p, hsa-miR-548az-5p, hsa-miR-548e-5p, hsa-miR-548t-5p, hsa-miR-5692a, hsa-miR-6515-3p, hsa-miR-652-3p, hsa-miR-6809-3p, hsa-miR-6833-3p, hsa-miR-6835-3p, hsa-miR-6845-3p, hsa-miR-6873-3p, hsa-miR-7159-5p, hsa-miR-8061, hsa-miR-93-5p, hsa-miR-942-5p
